Organism: Sus scrofa
Source: Gene Ontology annotations
Aspect: molecular function
Evidence codes: IBA biological aspect of ancestor; IEA electronic annotation; ISS sequence or structural similarity

Genes annotated directly (1):
- DPM1: enables, IEA; ISS; IBA

GO term: dolichyl-phosphate beta-D-mannosyltransferase activity
Catalysis of the reaction: GDP-mannose + dolichyl phosphate = GDP + dolichyl D-mannosyl phosphate.
Identifier: GO:0004582
Synonyms: dolichol-phosphate-mannose synthase activity; DPM synthase activity
Parent terms: is a mannosyltransferase activity
